Organism: Danio rerio
Source: Gene Ontology annotations
Aspect: molecular function
Evidence codes: IDA direct assay

Genes annotated directly (1):
- slc38a9 (solute carrier family 38 member 9): enables, IDA PMID:33296665

GO term: amino acid sensor activity
Binding to and responding, e.g. by conformational change, to changes in the cellular level of an amino acid.
Identifier: GO:0140785
Synonyms: amino acid sensing activity
Parent terms: is a molecular sensor activity
